# adenoid cystic carcinoma

Organism: Caenorhabditis elegans
Source: Alliance of Genome Resources disease annotations
Evidence codes: IEA electronic annotation

An adenocarcinoma that is characterized by bands or cylinders of hyalinized or mucinous stroma separating or surrounded by nests or cords of small epithelial cells.

Associated genes (10):
- xrn-2 (5'-3' exoribonuclease 2 homolog): implicated via orthology, IEA based on XRN2 (Hsa)
- aat-2 (Amino Acid Transporter): marker via orthology, IEA based on SLC7A5 (Hsa)
- utx-1 (JmjC domain-containing protein): implicated via orthology, IEA based on KDM6A (Hsa)
- atl-1 (Serine/threonine-protein kinase ATR;non-specific serine/threonine protein kinase): implicated via orthology, IEA based on ATR (Hsa)
- aat-3 (Large neutral amino acids transporter small subunit 1): marker via orthology, IEA based on SLC7A5 (Hsa)
- atgp-1 (Aamy domain-containing protein;alpha-glucosidase): marker via orthology, IEA based on SLC3A2 (Hsa)
- set-16 (PHD-type domain-containing protein): implicated via orthology, IEA based on KMT2C (Hsa)
- aat-1 (Large neutral amino acids transporter small subunit 1): marker via orthology, IEA based on SLC7A5 (Hsa)
- atgp-2 (Glycosyl hydrolase family 13 catalytic domain-containing protein): marker via orthology, IEA based on SLC3A2 (Hsa)
- jmjd-3.2 (JmjC domain-containing protein): implicated via orthology, IEA based on KDM6A (Hsa)

Further genes annotated to more specific terms (3):
- ubh-2 (Ubiquitin carboxyl-terminal hydrolase)
- ubh-3 (Ubiquitin carboxyl-terminal hydrolase)
- ubh-1 (Ubiquitin carboxyl-terminal hydrolase)

Identifier: DOID:0080202
Synonyms: adenocystic carcinoma; adenocystic carcinomas; adenoid cystic carcinomas; cylindroma; cylindromas
Parent terms: is a carcinoma; is a tonsil cancer
Child terms with annotated genes: salivary gland adenoid cystic carcinoma (3)
